Gene list: 12460921-Table1
Species: Homo sapiens
Database: Harmonizome dataset GeneSigDB Published Gene Signatures
Study: PMID:12460921
Link: http://genesigdb.org/genesigdb/signaturedetail.jsp?signatureId=12460921-Table1
Set type: PubMedID
Association: gene-PubMedID associations by PubMedID of publication reporting gene signature
Measurement: association by data aggregation

Genes (57):
- SLC25A4 (solute carrier family 25 member 4)
- SLC2A1 (solute carrier family 2 member 1)
- SRPX (sushi repeat containing protein X-linked)
- MYBPC2 (myosin binding protein C2)
- DNM1L (dynamin 1L)
- RUVBL1 (RuvB like AAA ATPase 1)
- IRF7 (interferon regulatory factor 7)
- HRH1 (histamine receptor H1)
- ACP6 (acid phosphatase 6, lysophosphatidic)
- HSF4 (heat shock transcription factor 4)
- INPP5E (inositol polyphosphate-5-phosphatase E)
- HSPA9 (heat shock protein family A (Hsp70) member 9)
- BCL2 (BCL2 apoptosis regulator)
- SLC16A2 (solute carrier family 16 member 2)
- CHST1 (carbohydrate sulfotransferase 1)
- MMP19 (matrix metallopeptidase 19)
- GDF15 (growth differentiation factor 15)
- IGSF11 (immunoglobulin superfamily member 11)
- GPR162 (G protein-coupled receptor 162)
- ENC1 (ectodermal-neural cortex 1)
- PRPS1 (phosphoribosyl pyrophosphate synthetase 1)
- SULF2 (sulfatase 2)
- SCD (stearoyl-CoA desaturase)
- CHGB (chromogranin B)
- RPA3 (replication protein A3)
- SLC16A1 (solute carrier family 16 member 1)
- FHL3 (four and a half LIM domains 3)
- SOX9 (SRY-box transcription factor 9)
- CDH3 (cadherin 3)
- SERPING1 (serpin family G member 1)
- HGF (hepatocyte growth factor)
- FAM220A (family with sequence similarity 220 member A)
- WDR27 (WD repeat domain 27)
- IFITM2 (interferon induced transmembrane protein 2)
- NFIL3 (nuclear factor, interleukin 3 regulated)
- AFG2B (AAA ATPase AFG2B)
- HOXB7 (homeobox B7)
- EIF3B (eukaryotic translation initiation factor 3 subunit B)
- TFRC (transferrin receptor)
- ABHD16A (abhydrolase domain containing 16A, phospholipase)
- LHX1 (LIM homeobox 1)
- RPL10 (ribosomal protein L10)
- LY6E (lymphocyte antigen 6 family member E)
- TAP1 (transporter 1, ATP binding cassette subfamily B member)
- GFRA2 (GDNF family receptor alpha 2)
- CXXC5 (CXXC finger protein 5)
- PRKDC (protein kinase, DNA-activated, catalytic subunit)
- HRG (histidine rich glycoprotein)
- RAB4B (RAB4B, member RAS oncogene family)
- LAPTM4B (lysosomal protein transmembrane 4 beta)
- CCNC (cyclin C)
- AMIGO2 (adhesion molecule with Ig like domain 2)
- NME1 (NME/NM23 nucleoside diphosphate kinase 1)
- PLEK2 (pleckstrin 2)
- WFDC2 (WAP four-disulfide core domain 2)
- COMMD7 (COMM domain containing 7)
- PROCR (protein C receptor)
